# synaptic vesicle uncoating

Organism: Macaca mulatta
Source: Gene Ontology annotations
Aspect: biological process
Evidence codes: IBA biological aspect of ancestor; IEA electronic annotation

The removal of the protein coat on a synaptic vesicle following the pinching step at the end of budding from the presynaptic membrane.

Genes annotated directly (1):
- DNAJC6 (DnaJ heat shock protein family (Hsp40) member C6): involved in, IEA; IBA

Identifier: GO:0016191
Synonyms: synaptic vesicle coat depolymerization; synaptic vesicle coat protein depolymerization
Parent terms: is a clathrin coat disassembly; part of synaptic vesicle endocytosis
